Organism: Homo sapiens
Source: Enrichr library Orphanet Augmented 2021
Set type: genes associated with a disease
Resource: http://www.orphadata.org/

Genes (101):
- ABT1 (activator of basal transcription 1)
- ANAPC11 (anaphase promoting complex subunit 11)
- ANAPC16 (anaphase promoting complex subunit 16)
- ATP5MG (ATP synthase membrane subunit g)
- ATP5MJ (ATP synthase membrane subunit j)
- BLOC1S4 (biogenesis of lysosomal organelles complex 1 subunit 4)
- C11orf98 (chromosome 11 open reading frame 98)
- C14orf119 (chromosome 14 open reading frame 119)
- C1D (C1D nuclear receptor corepressor)
- C1orf50 (chromosome 1 open reading frame 50)
- C8orf76 (chromosome 8 open reading frame 76)
- CDC26 (cell division cycle 26)
- CGRRF1 (cell growth regulator with ring finger domain 1)
- CHCHD1 (coiled-coil-helix-coiled-coil-helix domain containing 1)
- CIAO2A (cytosolic iron-sulfur assembly component 2A)
- CMC1 (C-X9-C motif containing 1)
- COX14 (cytochrome c oxidase assembly factor COX14)
- COX16 (cytochrome c oxidase assembly factor COX16)
- COX7A2 (cytochrome c oxidase subunit 7A2)
- COX7A2L (cytochrome c oxidase subunit 7A2 like)
- DPY30 (dpy-30 histone methyltransferase complex regulatory subunit)
- EMC4 (ER membrane protein complex subunit 4)
- EXOSC1 (exosome component 1)
- FMC1 (formation of mitochondrial complex V assembly factor 1)
- GEMIN7 (gem nuclear organelle associated protein 7)
- GON7 (GON7 subunit of KEOPS complex)
- GTF2A2 (general transcription factor IIA subunit 2)
- HDDC3 (HD domain containing 3)
- HIKESHI (heat shock protein nuclear import factor hikeshi)
- IMP3 (IMP U3 small nucleolar ribonucleoprotein 3)
- ISCA2 (iron-sulfur cluster assembly 2)
- KGD4 (alpha-ketoglutarate dehydrogenase subunit 4)
- LAMTOR5 (late endosomal/lysosomal adaptor, MAPK and MTOR activator 5)
- LSM6 (LSM6 homolog, U6 small nuclear RNA and mRNA degradation associated)
- MAD2L1BP (MAD2L1 binding protein)
- MALSU1 (mitochondrial assembly of ribosomal large subunit 1)
- MDP1 (magnesium dependent phosphatase 1)
- MED11 (mediator complex subunit 11)
- MED31 (mediator complex subunit 31)
- METTL23 (methyltransferase 23, arginine)
- MRPL22 (mitochondrial ribosomal protein L22)
- MRPL34 (mitochondrial ribosomal protein L34)
- MRPL36 (mitochondrial ribosomal protein L36)
- MRPL44 (mitochondrial ribosomal protein L44)
- MRPL46 (mitochondrial ribosomal protein L46)
- MRPL52 (mitochondrial ribosomal protein L52)
- MRPL57 (mitochondrial ribosomal protein L57)
- MRPS12 (mitochondrial ribosomal protein S12)
- MRPS14 (mitochondrial ribosomal protein S14)
- MRPS17 (mitochondrial ribosomal protein S17)
- MRPS18C (mitochondrial ribosomal protein S18C)
- MRPS7 (mitochondrial ribosomal protein S7)
- MTHFS (methenyltetrahydrofolate synthetase)
- NDUFA2 (NADH:ubiquinone oxidoreductase subunit A2)
- NDUFA7 (NADH:ubiquinone oxidoreductase subunit A7)
- NDUFB6 (NADH:ubiquinone oxidoreductase subunit B6)
- NDUFC1 (NADH:ubiquinone oxidoreductase subunit C1)
- NEDD8 (NEDD8 ubiquitin like modifier)
- PDE6D (phosphodiesterase 6D)
- PIGBOS1 (PIGB opposite strand 1)
- POLR2G (RNA polymerase II subunit G)
- POLR3K (RNA polymerase III subunit K)
- POP4 (POP4 ribonuclease P/MRP subunit)
- POP5 (POP5 ribonuclease P/MRP subunit)
- PSMA2 (proteasome 20S subunit alpha 2)
- PSMB6 (proteasome 20S subunit beta 6)
- PSMD9 (proteasome 26S subunit, non-ATPase 9)
- PTRHD1 (peptidyl-tRNA hydrolase domain containing 1)
- RABIF (RAB interacting factor)
- RAMAC (RNA guanine-7 methyltransferase activating subunit)
- RBX1 (ring-box 1)
- RNF7 (ring finger protein 7)
- RPA3 (replication protein A3)
- RPP25L (ribonuclease P/MRP subunit p25 like)
- RPP38 (ribonuclease P/MRP subunit p38)
- SDF2 (stromal cell derived factor 2)
- SDHAF2 (succinate dehydrogenase complex assembly factor 2)
- SELENOH (selenoprotein H)
- SELENOK (selenoprotein K)
- SHLD1 (shieldin complex subunit 1)
- SMIM20 (small integral membrane protein 20)
- SMIM26 (small integral membrane protein 26)
- SNAPIN (SNAP associated protein)
- SS18L2 (SS18 like 2)
- SUPT4H1 (SPT4 homolog, DSIF elongation factor subunit)
- SVBP (small vasohibin binding protein)
- SWSAP1 (SWIM-type zinc finger 7 associated protein 1)
- TIMM17B (translocase of inner mitochondrial membrane 17B)
- TIMM22 (translocase of inner mitochondrial membrane 22)
- TIMM8B (translocase of inner mitochondrial membrane 8 homolog B)
- TMEM11 (transmembrane protein 11)
- TMEM14B (transmembrane protein 14B)
- TMEM223 (transmembrane protein 223)
- TMEM258 (transmembrane protein 258)
- TMEM60 (transmembrane protein 60)
- TRAPPC4 (trafficking protein particle complex subunit 4)
- UBL5 (ubiquitin like 5)
- UQCR10 (ubiquinol-cytochrome c reductase, complex III subunit X)
- UQCR11 (ubiquinol-cytochrome c reductase, complex III subunit XI)
- XTBD1 (XRN2 binding domain containing 1)
- ZSWIM7 (zinc finger SWIM-type containing 7)

Gene set: Multiple mitochondrial dysfunctions syndrome type 4 ORPHA:457406
